Relations of Homo sapiens PANX3 in curated interaction databases, through Pathway Commons

PANX3 interacts with BCL6 (IntAct/BioGRID) [PMID 16147992]; RECQL4 (BioGRID) [PMID 29229926].